Organism: Homo sapiens
Source: Gene Ontology annotations
Aspect: molecular function
Evidence codes: IBA biological aspect of ancestor; IDA direct assay; IEA electronic annotation

Genes annotated directly (5):
- LIMA1 (LIM domain and actin binding 1): enables, IDA (part of negative regulation of cell migration; part of positive regulation of actin filament bundle assembly; part of regulation of lamellipodium organization; occurs in lamellipodium) PMID:33999101
- MAP2: enables, IBA
- MAP4: enables, IDA (part of microtubule cytoskeleton organization; part of microtubule polymerization; occurs in microtubule) PMID:34782749; IBA
- MAP7D2 (MAP7 domain containing 2): enables, IEA
- MAPT: enables, IBA

GO term: microtubule stabilizing activity
A protein-containing complex stabilizing activity that prevents dissociation of microtubules.
Identifier: GO:0140778
Parent terms: is a protein-containing complex stabilizing activity
